Organism: Homo sapiens
Source: Alliance of Genome Resources disease annotations
Evidence codes: IAGP association of genotype and phenotype

Associated genes (1):
- IL2RA (interleukin 2 receptor subunit alpha): implicated, IAGP

Disease: type 1 diabetes mellitus 10
A type 1 diabetes mellitus that has material basis in mutation of the IL2RA gene on chromosome 10p15.1.
Identifier: DOID:0110749
Synonyms: IDDM10; insulin-dependent diabetes mellitus 10; T1D10
Parent terms: is a type 1 diabetes mellitus
